# response to estradiol (GO:0032355)

Organism: Mus musculus
Source: miEAA, GO Annotations indirect mature

microRNAs (60):
mmu-let-7b-5p, mmu-miR-106a-5p, mmu-miR-106b-5p, mmu-miR-1198-5p, mmu-miR-122-5p, mmu-miR-124-3p, mmu-miR-125a-5p, mmu-miR-125b-1-3p, mmu-miR-125b-5p, mmu-miR-129-5p, mmu-miR-130b-3p, mmu-miR-17-5p, mmu-miR-181a-5p, mmu-miR-181b-5p, mmu-miR-1843a-3p, mmu-miR-185-5p, mmu-miR-1896, mmu-miR-200a-3p, mmu-miR-203-5p, mmu-miR-20a-5p, mmu-miR-216a-5p, mmu-miR-223-3p, mmu-miR-290a-5p, mmu-miR-292a-5p, mmu-miR-297b-3p,
mmu-miR-298-5p, mmu-miR-29b-2-5p, mmu-miR-3065-5p, mmu-miR-3081-3p, mmu-miR-3086-3p, mmu-miR-3102-3p, mmu-miR-320-3p, mmu-miR-324-3p, mmu-miR-329-3p, mmu-miR-342-3p, mmu-miR-343, mmu-miR-3470b, mmu-miR-3473c, mmu-miR-362-3p, mmu-miR-362-5p, mmu-miR-376b-3p, mmu-miR-3968, mmu-miR-434-3p, mmu-miR-450b-5p, mmu-miR-466a-3p, mmu-miR-466d-3p, mmu-miR-466e-3p, mmu-miR-466n-3p, mmu-miR-466q, mmu-miR-467g,
mmu-miR-615-3p, mmu-miR-669f-3p, mmu-miR-669m-3p, mmu-miR-680, mmu-miR-690, mmu-miR-741-3p, mmu-miR-743a-3p, mmu-miR-743b-3p, mmu-miR-9-5p, mmu-miR-93-5p
